GO term: phosphate ion homeostasis
Species: Homo sapiens
Database: Gene Ontology annotations
Description: Any process involved in the maintenance of an internal steady state of phosphate ions within an organism or cell.
Identifier: GO:0055062
Synonyms: Pi homeostasis
Parent terms: is a inorganic ion homeostasis
Child terms with annotated genes: intracellular phosphate ion homeostasis (7)
Aspect: biological process
Evidence codes: IDA direct assay; IEA electronic annotation; IMP mutant phenotype; ISS sequence or structural similarity

Genes annotated directly (9):
- ABCC6 (ATP binding cassette subfamily C member 6): involved in, IDA PMID:28592560; IEA
- ENPP1 (ectonucleotide pyrophosphatase/phosphodiesterase 1): involved in, IDA PMID:28652107
- FGF23 (fibroblast growth factor 23): involved in, IMP PMID:11062477
- FGFR4 (fibroblast growth factor receptor 4): involved in, ISS
- SFRP4 (secreted frizzled related protein 4): involved in, IDA PMID:12952927; IDA PMID:16151791
- SLC17A6 (solute carrier family 17 member 6): involved in, IDA PMID:33440152
- SLC17A8 (solute carrier family 17 member 8): involved in, IDA PMID:33440152
- SLC34A1 (solute carrier family 34 member 1): involved in, IDA PMID:8327470; IDA PMID:8898024; IDA PMID:9530108
- TMEM174 (transmembrane protein 174): involved in, ISS; IEA

Genes annotated directly: involved in, IEA (5):
- ALPL (alkaline phosphatase, biomineralization associated)
- ANKH (ANKH inorganic pyrophosphate transport regulator)
- ENPP3 (ectonucleotide pyrophosphatase/phosphodiesterase 3)
- PTH (parathyroid hormone)
- SLC17A7 (solute carrier family 17 member 7)

Further genes annotated to more specific terms (4):
- GCM2 (GCM transcription factor 2)
- SLC34A3 (solute carrier family 34 member 3)
- XPR1 (xenotropic and polytropic retrovirus receptor 1)
- SLC34A2 (solute carrier family 34 member 2)
